Organism: Homo sapiens
Source: miEAA, miRTarBase mature

microRNAs (12):
- hsa-miR-1-3p
- hsa-miR-106b-5p
- hsa-miR-17-5p
- hsa-miR-19a-3p
- hsa-miR-19b-3p
- hsa-miR-20a-5p
- hsa-miR-20b-5p
- hsa-miR-301a-3p
- hsa-miR-519d-3p
- hsa-miR-744-5p
- hsa-miR-92a-3p
- hsa-miR-93-5p

microRNA set: GAK
